calcium-independent protein kinase C activity (GO:0004699)
Mus musculus, miEAA, GO Annotations indirect mature

microRNAs (28):
- mmu-miR-1187
- mmu-miR-1198-5p
- mmu-miR-143-3p
- mmu-miR-145a-5p
- mmu-miR-1904
- mmu-miR-297b-3p
- mmu-miR-301b-3p
- mmu-miR-3098-3p
- mmu-miR-329-3p
- mmu-miR-362-3p
- mmu-miR-466a-3p
- mmu-miR-466a-5p
- mmu-miR-466d-3p
- mmu-miR-466d-5p
- mmu-miR-466e-3p
- mmu-miR-466e-5p
- mmu-miR-466i-3p
- mmu-miR-466i-5p
- mmu-miR-466k
- mmu-miR-466l-5p
- mmu-miR-466p-5p
- mmu-miR-467f
- mmu-miR-467g
- mmu-miR-511-3p
- mmu-miR-544-3p
- mmu-miR-669f-3p
- mmu-miR-712-5p
- mmu-miR-741-3p
